Organism: Mus musculus
Source: miEAA, GO Annotations indirect mature

microRNAs (27):
- mmu-miR-124-3p
- mmu-miR-125b-5p
- mmu-miR-130b-3p
- mmu-miR-133a-3p
- mmu-miR-140-3p
- mmu-miR-15a-5p
- mmu-miR-17-5p
- mmu-miR-181b-5p
- mmu-miR-18a-5p
- mmu-miR-19a-3p
- mmu-miR-1a-3p
- mmu-miR-206-3p
- mmu-miR-296-3p
- mmu-miR-298-5p
- mmu-miR-29a-3p
- mmu-miR-29b-1-5p
- mmu-miR-29b-2-5p
- mmu-miR-29b-3p
- mmu-miR-3065-5p
- mmu-miR-3090-5p
- mmu-miR-329-3p
- mmu-miR-346-3p
- mmu-miR-351-5p
- mmu-miR-362-3p
- mmu-miR-362-5p
- mmu-miR-466i-3p
- mmu-miR-494-3p

microRNA set: cell activation (GO:0001775)
